ARID5B (AT-rich interaction domain 5B)
Homo sapiens, ChEA3, Enrichr query co-occurrence library

Content: the 300 genes that most often appear with the factor in gene lists submitted for enrichment analysis

Co-occurring genes (298):
BHLHE40, NCOA3, EGR1, KLF6, DUSP12, CDKN1A, DDIT4, SGK1, FOS, JUN, AHNAK, MYC, THBS1, PXDN, TXNIP, KLF9, BCL6, CD44, ZFP36L1, AURKB, DUSP6, CITED2, BTG1, ABCA1, ID2,
IRS2, DLEC1, LRIG1, ZFP36, FOSL2, ATF3, NFKBIA, TNFAIP3, JUNB, GADD45B, PHLDA1, TRIB1, RGS2, HOOK2, BTG2, ID3, KLF4, CTDSP2, ANXA1, PIK3R1, EPAS1, EMP1, SLC38A2, CCN2, IER3,
GADD45A, LPP, CDK6, RHOB, ETS1, NFIL3, TSC22D3, SOX4, NR4A2, VIM, LONP1, CCN1, DUSP5, DDR2, TNS3, NFIA, DPYSL2, TCF7L2, PTGS2, NEDD9, ZFHX3, CRIM1, SERPINB8, GATD3, FOXO3,
SOCS3, RND3, ALCAM, NR3C1, NRP1, FN1, GBP2, NDRG1, NFIB, POLR1G, ERRFI1, ZFP36L2, PDE4B, TGFBR2, ANXA2, PRDM1, MYOF, FOXP1, CEBPD, FLNB, IGFBP3, ARL4C, ENC1, ITM2C, MT2A,
HIVEP2, HOOK1, SMIM29, MEF2C, FBXO32, SERPINE1, ETS2, ZMIZ1, FILIP1L, RUNX1, ARRDC3, SLC38A1, TIMP3, HSPB1, CCND1, TRAF3, MBNL2, MYH9, ABLIM1, IGF1R, IRF1, VCAN, AHR, ADM, PRSS23,
STAT1, SOCS2, SMAD3, TSC22D1, PFKFB3, HHAT, NRIP1, SLC2A3, DAB2, PLK2, ATP1B1, ATXN1, RORA, ELL2, IL6ST, FOSB, MARCKS, ADAMTS1, FKBP5, IGFBP5, FNDC3B, PALLD, KLF10, JAG1, MBNL1,
DUSP4, ATP2B4, AKAP12, NFKBIZ, FOXO1, TGFBR3, PDE4D, PRNP, CXCR4, TRPS1, TIPARP, FOXN3, BIRC3, CEBPB, LIMA1, KLHL24, INSIG1, SMAD7, CSRNP1, HMOX1, TPM1, ZEB2, PRKCSH, SEMA3C, S100A10,
SDC4, XBP1P1, ZBTB20, NEDD4L, CDC42EP3, MAP3K8, SASH1, NAV2, IL1R1, PBX1, FAT1, SLC7A5, ARHGEF3, CEMIP2, STAT3, CYP1B1, ID1, PLPP3, TENT5A, UTRN, CCND2, NABP1, IFITM3, SESN3, TGM2,
JMJD1C, DST, NIBAN1, CALD1, NR4A1, VAV3, KLF2, CELSR1, LGALS1, PTP4A3, TGFBI, PDPK1, NR2F2, MCL1, CHD6, AKAP13, MTSS1, NELL2, AFF1, CXCL10, HIF1A, GSN, TGIF1, JARID2, CBLB,
MLF2, PPP1R15A, ANK3, TINAGL1, COL1A1, NAMPT, ICAM1, ACTN1, SVIL, LDLR, EGR2, IRF2BP2, TIMP2, CCL2, ETV5, VEGFA, IER5, GLUL, LAMC1, MRTFA, DHRS3, SYNE2, HECA, LGALS3, RAB31,
SORL1, B2M, PMEPA1, MAF, SPARC, CNTN1, SULF2, IFITM1, PMAIP1, RIN2, LITAF, CD55, PNRC1, CAV1, SYNE1, INHBA, BMPR2, TNS1, LMNA, EDN1, MYO10, EFNA2, NFE2L2, CREB3L2, SPRY1,
LMO4, CPEB4, ITPR1, PLPPR3, IRS1, CD9, FYN, MYLIP, CLIC4, KLF7, HEG1, VCL, MAFF, PDGFC, KIAA1217, ZBTB16, CFLAR, TLE4, GABARAPL1, KITLG, EGFR, KLF5, ST3GAL1
